# somatostatinoma

Organism: Homo sapiens
Source: Harmonizome dataset DISEASES Text-mining Gene-Disease Association Evidence Scores
Set type: disease
Association: gene-disease associations from automated text-mining of biomedical literature
Measurement: association by text-mining

Genes (29):
SST, PPY, GAST, GCG, VIP, MEN1, CHGA, CALCA, PGLS, NTS, INS, NF1, ENO2, EGLN1, GHRH, CCK, MGLL, PCSK6, SLC25A13, POMC, IAPP, FAAH, LYVE1, ADCYAP1, SSTR2,
SPTA1, PTHLH, FURIN, VPS11
